IGF2
Homo sapiens, miEAA, miRTarBase mature

microRNAs (46):
hsa-let-7a-5p hsa-miR-100-5p hsa-miR-1224-3p hsa-miR-125b-5p hsa-miR-150-5p hsa-miR-1914-3p hsa-miR-1915-5p hsa-miR-200b-3p hsa-miR-200c-3p hsa-miR-3162-3p hsa-miR-3173-3p hsa-miR-3200-3p hsa-miR-320a-3p hsa-miR-320b hsa-miR-320c hsa-miR-320d hsa-miR-339-3p hsa-miR-3622a-3p hsa-miR-429 hsa-miR-4428 hsa-miR-4429 hsa-miR-4485-5p hsa-miR-4521 hsa-miR-4662a-5p hsa-miR-4707-5p
hsa-miR-4728-3p hsa-miR-4779 hsa-miR-5003-3p hsa-miR-5194 hsa-miR-5587-3p hsa-miR-6078 hsa-miR-615-5p hsa-miR-663b hsa-miR-6738-5p hsa-miR-6763-3p hsa-miR-6784-3p hsa-miR-6790-3p hsa-miR-6802-3p hsa-miR-6821-3p hsa-miR-6862-3p hsa-miR-6881-5p hsa-miR-6891-5p hsa-miR-8084 hsa-miR-877-5p hsa-miR-9-3p hsa-miR-93-5p
